Structure: midbody
Species: Caenorhabditis elegans
Database: Alliance of Genome Resources curated wild-type expression
Description: body region posterior to the head and anterior to the tail
Identifier: WBbt:0005740
Parent terms: is a body region
Child terms with annotated genes: vulva (830)
Further genes annotated only to more specific terms: 825

Genes expressed here (21):
- lin-39 (Homeobox protein lin-39): (L3 larva Ce, in situ reporter) PMID:22901814; (Nematoda Life Stage, in situ reporter) PMID:18981268
- oig-2 (Ig-like domain-containing protein): (Nematoda Life Stage, in situ reporter) PMID:21611156
- unc-17 (Vesicular acetylcholine transporter unc-17): (larva Ce, in situ reporter) PMID:22901814
- aly-2 (Chromatin target of PRMT1 protein C-terminal domain-containing protein): (L3 larva Ce, in situ reporter) PMID:22901814
- nhr-62 (NR LBD domain-containing protein;Nuclear hormone receptor family member nhr-62): (postembryonic Ce, in situ reporter) PMID:22901814
- W03F9.2 (C2H2-type domain-containing protein): (L1 larva Ce, in situ reporter) PMID:22901814
- uba-1 (E1 ubiquitin-activating enzyme): (Nematoda Life Stage, in situ reporter) PMID:21611156
- dpl-1 (Transcription factor dpl-1): (L4 larva Ce, in situ reporter) PMID:22901814; (adult hermaphrodite Ce, in situ reporter) PMID:22901814
- dve-1 (Homeobox protein dve-1): (L4 larva Ce, in situ reporter) PMID:22901814; (adult hermaphrodite Ce, in situ reporter) PMID:22901814
- hrpc-1 (RRM domain-containing protein): (L3 larva Ce, in situ reporter) PMID:22901814
- mig-5 (Segment polarity protein dishevelled homolog mig-5): (Nematoda Life Stage, expression assay) PMID:29348144
- lim-6 (LIM/homeobox protein lim-6): (adult Ce, in situ reporter) PMID:22901814
- cam-1 (Tyrosine-protein kinase receptor cam-1): (Nematoda Life Stage, expression assay) PMID:29348144
- ham-1 (Stork-head box protein ham-1): (adult Ce, in situ reporter) PMID:22901814; (L1 larva Ce, in situ reporter) PMID:22901814
- syp-2 (Biogenesis of lysosome-related organelles complex 1 subunit 1): (L4 larva Ce, in situ reporter) PMID:22901814
- hlh-11 (Helix-loop-helix protein 11): (postembryonic Ce, in situ reporter) PMID:22901814
- ceh-13 (Homeobox protein ceh-13): (Nematoda Life Stage, in situ reporter) PMID:18981268
- apr-1 (Adenomatous polyposis coli protein;Adenomatous polyposis coli protein-related protein 1): (Nematoda Life Stage, expression assay) PMID:29348144
- dsh-2 (DiSHevelled related): (Nematoda Life Stage, expression assay) PMID:29348144
- mstr-1 (AN1-type domain-containing protein): (postembryonic Ce, in situ reporter) PMID:22901814
- cec-5 (Chromo domain-containing protein): (adult Ce, in situ reporter) PMID:22901814
